Structure: adrenal gland (part 3 of 5)
Species: Mus musculus
Database: Alliance of Genome Resources curated wild-type expression
Identifier: EMAPA:18426
Parent terms: is a endocrine gland
Child terms with annotated genes: adrenal cortex (149); adrenal medulla (233); adrenal gland capsule (1); adrenal gland X zone (2); nasal gland (24)
Aspect: anatomical structure

Genes expressed here, continued:
- Hand2: (TS22, knock-in reporter) PMID:38703044; (TS21, RNA in situ) PMID:15733675; 3 more
- Hao2: (TS22, RNA in situ) PMID:14681479
- Hap1: (TS23, RNA in situ) PMID:21267068; (TS22, RNA in situ) PMID:14681479
- Hars1: (TS28, RT-PCR); (TS22, RNA in situ) PMID:14681479
- Hbp1: (TS23, RNA in situ) PMID:21267068
- Hccs: (TS28, RT-PCR)
- Hcrtr1: (TS28, RT-PCR)
- Hdac1: (TS21, RNA in situ) PMID:20979029; (TS28, RT-PCR) PMID:16109736
- Hdac10: (TS28, knock-in reporter) PMID:24194600; (TS28, northern) PMID:11677242
- Hdac7 (histone deacetylase 7): (TS28, RT-PCR) PMID:16109736
- Hddc3: (TS28, knock-in reporter) PMID:24194600
- Heg1: (TS28, knock-in reporter) PMID:24194600
- Hemgn: (TS28, knock-in reporter) PMID:24194600
- Hepacam: (TS22, RNA in situ) PMID:14681479; (TS22, RNA in situ) PMID:17953485
- Herpud2: (TS28, knock-in reporter) PMID:24194600
- Hes6: (TS22, RNA in situ) PMID:14681479
- Hexb: (TS28, northern) PMID:7918686; (TS28, knock-in reporter) PMID:24194600
- Heyl (hairy/enhancer-of-split related with YRPW motif-like): (TS28, knock-in reporter) PMID:24194600
- Hgd: (TS22, RNA in situ) PMID:14681479
- Hgf: (TS28, RT-PCR)
- Hhipl1: (TS28, knock-in reporter) PMID:24194600
- Hibadh: (TS28, knock-in reporter) PMID:24194600
- Hic1: (TS22, RNA in situ) PMID:10072440
- Higd2a: (TS28, knock-in reporter) PMID:24194600
- Hikeshi: (TS23, immunohistochemistry) PMID:16157679
- Hipk2: (TS22, RNA in situ) PMID:14681479
- Hivep1 (human immunodeficiency virus type I enhancer binding protein 1): (TS28, knock-in reporter) PMID:24194600
- Hk1: (TS22, RNA in situ) PMID:14681479; (TS22, RNA in situ) PMID:17626619
- Hk2: (TS22, RNA in situ) PMID:14681479; (TS22, RNA in situ) PMID:17626619
- Hk3: (TS22, RNA in situ) PMID:17626619
- Hlf: (TS22, RNA in situ) PMID:14681479
- Hmbs: (TS28, knock-in reporter) PMID:24194600; (TS22, RNA in situ) PMID:14681479
- Hmga1: (TS28, knock-in reporter) PMID:24194600; (TS28, northern) PMID:10767541
- Hmgcs1: (TS22, RNA in situ) PMID:14681479
- Hmgn1: (TS22, RNA in situ) PMID:12466854; (TS22, RNA in situ) PMID:14681479
- Hnrnpab: (TS28, knock-in reporter) PMID:24194600
- Hnrnpc: (TS28, knock-in reporter) PMID:24194600
- Hnrnpdl: (TS22, RNA in situ) PMID:14681479
- Homer1: (TS22, RNA in situ) PMID:14681479
- Hoxa2: (TS28, RT-PCR)
- Hoxa3: (TS28, RT-PCR)
- Hoxa5: (TS28, RT-PCR)
- Hoxa6: (TS28, RT-PCR)
- Hoxa7: (TS28, RT-PCR)
- Hoxb5: (TS28, RT-PCR)
- Hoxb6: (TS28, RT-PCR)
- Hoxb9: (TS28, RT-PCR)
- Hoxc10: (TS28, RT-PCR)
- Hoxc6: (TS28, RT-PCR)
- Hoxc8: (TS28, RT-PCR); (TS22, RNA in situ) PMID:14681479
- Hoxc9: (TS28, RT-PCR)
- Hoxd4: (TS28, RT-PCR)
- Hoxd8: (TS23, RNA in situ) PMID:21267068; (TS22, RNA in situ) PMID:14681479
- Hoxd9: (TS28, RT-PCR)
- Hp: (TS23, RNA in situ) PMID:21267068
- Hprt1: (TS22, RNA in situ) PMID:14681479
- Hras: (TS28, RT-PCR) PMID:28117393
- Hsd11b1: (TS22, RNA in situ) PMID:14681479
- Hsd11b2: (TS28, RT-PCR) PMID:15537664; (TS27, RT-PCR) PMID:15537664
- Hsd17b1: (TS28, northern) PMID:9224647
- Hsd17b2: (TS28, northern) PMID:9224647
- Hsd17b4: (TS28, northern) PMID:9224647
- Hsd17b7: (TS22, RNA in situ) PMID:14681479
- Hsd3b: (TS28, western) PMID:33549889
- Hsd3b1: (TS28, immunohistochemistry) PMID:16920405; (TS25, immunohistochemistry) PMID:16920405; 8 more
- Hsd3b3: (TS23, RNA in situ) PMID:21267068
- Hsd3b5: (TS28, RT-PCR); (TS22, RNA in situ) PMID:14681479
- Hsd3b6: (TS22, RNA in situ) PMID:14681479
- Hsf1: (TS28, knock-in reporter) PMID:24194600
- Hsf4: (TS27, RT-PCR) PMID:15537664
- Hspa1a: (TS23, RNA in situ) PMID:21267068
- Hspa1l: (TS28, RT-PCR)
- Hspa4l: (TS28, RT-PCR) PMID:17431699; (TS28, RT-PCR)
- Hspa5: (TS28, RT-PCR)
- Hspb1: (TS28, RT-PCR)
- Hspb2: (TS28, knock-in reporter) PMID:24194600
- Hspb8: (TS22, RNA in situ) PMID:14681479
- Hspg2: (TS28, RT-PCR)
- Hsph1: (TS28, RT-PCR)
- Htr1b: (TS28, knock-in reporter) PMID:24194600
- Htr1d: (TS28, RT-PCR)
- Htr2b: (TS28, RT-PCR)
- Htr3a: (TS28, RT-PCR)
- Htr3b: (TS28, knock-in reporter) PMID:24194600
- Htr5a: (TS28, RT-PCR)
- Htr5b: (TS28, RT-PCR)
- Htr7: (TS28, RT-PCR)
- Hunk: (TS22, RNA in situ) PMID:12466854
- Iars1: (TS22, RNA in situ) PMID:14681479
- Iars2: (TS22, RNA in situ) PMID:14681479
- Ica1: (TS28, RT-PCR) PMID:8603775; (TS28, knock-in reporter) PMID:24194600
- Id1: (TS28, RT-PCR); (TS28, northern) PMID:1426618
- Ide: (TS22, RNA in situ) PMID:14681479
- Idh1: (TS23, RNA in situ) PMID:21267068; (TS22, RNA in situ) PMID:17626619; 1 more
- Idh2: (TS28, RT-PCR); (TS22, RNA in situ) PMID:17626619; 1 more
- Idh3a: (TS22, RNA in situ) PMID:17626619; (TS22, RNA in situ) PMID:14681479
- Idh3b: (TS22, RNA in situ) PMID:17626619; (TS22, RNA in situ) PMID:14681479
- Idh3g: (TS22, RNA in situ) PMID:17626619; (TS22, RNA in situ) PMID:14681479
- Idi1: (TS22, RNA in situ) PMID:14681479; (TS23, RNA in situ) PMID:21267068
- Ifi205: (TS23, RNA in situ) PMID:21267068; (TS22, RNA in situ) PMID:14681479
- Ifi211: (TS22, RNA in situ) PMID:14681479; (TS23, RNA in situ) PMID:21267068
- Ifi27: (TS23, RNA in situ) PMID:21267068
- Ifit1: (TS22, RNA in situ) PMID:14681479
- Ifnar1: (TS22, RNA in situ) PMID:12466854
- Ifnar2: (TS22, RNA in situ) PMID:12466854
- Ifng: (TS28, knock-in reporter) PMID:24194600
- Ifngr2: (TS22, RNA in situ) PMID:12466854; (TS22, RNA in situ) PMID:14681479
- Ift140: (TS28, RT-PCR) PMID:31238004
- Ift172: (TS28, knock-in reporter) PMID:24194600
- Ift22: (TS28, knock-in reporter) PMID:24194600
- Ift43: (TS28, knock-in reporter) PMID:24194600
- Ift70a2: (TS28, knock-in reporter) PMID:24194600
- Ift74 (intraflagellar transport 74): (TS28, knock-in reporter) PMID:24194600
- Ift88: (TS28, knock-in reporter) PMID:24194600
- Igf1: (TS22, RNA in situ) PMID:14681479
- Igf2: (TS22, RNA in situ) PMID:14681479; (TS28, RT-PCR)
- Igf2r: (TS28, RT-PCR)
- Igfbp7: (TS28, RT-PCR); (TS28, knock-in reporter) PMID:24194600
- Igfl3: (TS28, knock-in reporter) PMID:24194600
- Igh-V7183: (TS28, RT-PCR)
- Igkc (immunoglobulin kappa constant): (TS28, RT-PCR)
- Igsf11 (immunoglobulin superfamily, member 11): (TS28, knock-in reporter) PMID:24194600
- Ikzf5: (TS28, knock-in reporter) PMID:24194600
- Il10rb: (TS22, RNA in situ) PMID:14681479; (TS22, RNA in situ) PMID:12466854
- Il15: (TS28, knock-in reporter) PMID:24194600
- Il2rg: (TS28, RT-PCR)
- Il33 (interleukin 33): (TS28, knock-in reporter) PMID:24194600
- Il6: (TS28, knock-in reporter) PMID:24194600
- Il6ra: (TS28, knock-in reporter) PMID:24194600
- Il6st: (TS28, knock-in reporter) PMID:24194600
- Il7r: (TS23, RNA in situ) PMID:21267068
- Ilk: (TS28, RT-PCR); (TS28, knock-in reporter) PMID:24194600
- Ilrun: (TS28, knock-in reporter) PMID:24194600
- Immt: (TS23, RNA in situ) PMID:21267068
- Inf2: (TS28, knock-in reporter) PMID:24194600
- Ing2: (TS28, knock-in reporter) PMID:24194600
- Ino80d: (TS28, knock-in reporter) PMID:24194600
- Inpp5e: (TS28, knock-in reporter) PMID:24194600
- Insl5: (TS28, RT-PCR)
- Insm1: (TS22, RNA in situ) PMID:14681479; (TS23, RNA in situ) PMID:21267068
- Insm2: (TS28, immunohistochemistry) PMID:21343251
- Insr: (TS23, RNA in situ) PMID:21267068
- Ints10: (TS28, knock-in reporter) PMID:24194600
- Ints12: (TS28, knock-in reporter) PMID:24194600
- Invs: (TS23, RNA in situ) PMID:21267068
- Ipo8: (TS28, knock-in reporter) PMID:24194600
- Ipp: (TS28, knock-in reporter) PMID:24194600
- Ippk: (TS28, knock-in reporter) PMID:24194600; (TS22, RNA in situ) PMID:14681479
- Iqgap2: (TS23, RNA in situ) PMID:21267068; (TS28, knock-in reporter) PMID:24194600
- Iqsec3: (TS28, knock-in reporter) PMID:24194600
- Irf9 (interferon regulatory factor 9): (TS28, RT-PCR)
- Irgm1 (immunity-related GTPase family M member 1): (TS28, RT-PCR)
- Irs1: (TS28, RT-PCR)
- Isca1: (TS28, knock-in reporter) PMID:24194600
- Isl1: (TS22, RNA in situ) PMID:14681479; (TS21, knock-in reporter) PMID:23906961
- Itga2: (TS28, RT-PCR); (TS22, RNA in situ) PMID:25391964
- Itga3: (TS28, RT-PCR); (TS22, RNA in situ) PMID:14681479
- Itga4: (TS28, RT-PCR)
- Itga5: (TS28, RT-PCR)
- Itga6: (TS28, RT-PCR)
- Itga7 (integrin alpha 7): (TS28, RT-PCR)
- Itgb1: (TS28, RT-PCR)
- Itgb2: (TS28, RT-PCR)
- Itgb4: (TS28, RT-PCR)
- Itgb5: (TS21, RNA in situ) PMID:11936189; (TS28, RT-PCR)
- Itsn1: (TS22, RNA in situ) PMID:14681479
- Itsn2: (TS28, knock-in reporter) PMID:24194600
- Ivd: (TS22, RNA in situ) PMID:14681479
- Izumo1r: (TS28, RT-PCR) PMID:11111049
- Jak1: (TS28, RT-PCR)
- Jak2: (TS28, RT-PCR)
- Jak3: (TS28, RT-PCR)
- Jun: (TS28, RT-PCR); (TS22, RNA in situ) PMID:14681479
- Junb (jun B proto-oncogene, AP-1 transcription factor subunit): (TS28, knock-in reporter) PMID:24194600
- Jund: (TS28, RT-PCR)
- Jup: (TS28, knock-in reporter) PMID:24194600; (TS28, RT-PCR)
- Kap: (TS28, RT-PCR)
- Kars1: (TS22, RNA in situ) PMID:14681479
- Kat5 (K(lysine) acetyltransferase 5): (TS28, knock-in reporter) PMID:24194600
- Katnb1: (TS28, knock-in reporter) PMID:24194600
- Kcnab2: (TS28, RT-PCR)
- Kcnb1: (TS28, knock-in reporter) PMID:24194600
- Kcne2: (TS22, RNA in situ) PMID:14681479
- Kcnh1: (TS28, RT-PCR)
- Kcnh6: (TS28, knock-in reporter) PMID:24194600
- Kcnj12: (TS28, RT-PCR)
- Kcnj14: (TS23, RNA in situ) PMID:21267068
- Kcnj2: (TS28, RT-PCR)
- Kcnj3: (TS28, RT-PCR)
- Kcnj4 (potassium inwardly-rectifying channel, subfamily J, member 4): (TS28, RT-PCR)
- Kcnj6: (TS28, RT-PCR)
- Kcnk1: (TS28, RT-PCR) PMID:9559671
- Kcnma1: (TS28, RT-PCR) PMID:16081418; (TS28, RT-PCR)
- Kcnq2: (TS28, RT-PCR)
- Kctd15: (TS28, knock-in reporter) PMID:24194600
- Kdr: (TS21, knock-in reporter) PMID:10433823; (TS28, RT-PCR)
- Kif11: (TS22, RNA in situ) PMID:14681479
- Kif15: (TS22, RNA in situ) PMID:14681479
- Kif1b (kinesin family member 1B): (TS28, knock-in reporter) PMID:24194600
- Kif3b: (TS28, western) PMID:7559760
- Kif3c: (TS28, knock-in reporter) PMID:24194600
- Kif4 (kinesin family member 4): (TS22, RNA in situ) PMID:14681479
- Kif5b: (TS22, RNA in situ) PMID:14681479
- Kifc1: (TS22, RNA in situ) PMID:14681479
- Kifc3: (TS28, knock-in reporter) PMID:24194600
- Kifc5b: (TS22, RNA in situ) PMID:14681479
- Kitl: (TS22, RNA in situ) PMID:14681479
- Klf14: (TS28, knock-in reporter) PMID:24194600
- Klf3: (TS28, RT-PCR)
- Klf7 (Kruppel-like transcription factor 7 (ubiquitous)): (TS28, knock-in reporter) PMID:24194600
- Klf9: (TS28, knock-in reporter) PMID:24194600
- Klhdc2: (TS28, knock-in reporter) PMID:24194600
- Klhdc7a (kelch domain containing 7A): (TS28, knock-in reporter) PMID:24194600
- Klhl14: (TS23, RNA in situ) PMID:21267068
- Klhl3: (TS28, knock-in reporter) PMID:24194600
- Klhl5: (TS28, knock-in reporter) PMID:24194600
- Klhl8: (TS28, knock-in reporter) PMID:24194600
- Kmt5c: (TS22, RNA in situ) PMID:14681479
- Kpna1: (TS28, RT-PCR); (TS23, RNA in situ) PMID:21267068
- Kpna2: (TS28, RT-PCR); (TS22, RNA in situ) PMID:14681479
- Kras: (TS28, RT-PCR); (TS28, RT-PCR) PMID:28117393
- Krit1: (TS28, knock-in reporter) PMID:24194600; (TS22, RNA in situ) PMID:16455310
- Krtap11-1: (TS22, RNA in situ) PMID:12466854
- Kti12 (KTI12 homolog, chromatin associated): (TS28, knock-in reporter) PMID:24194600
- L1cam: (TS26, immunohistochemistry) PMID:10357937; (TS22, RNA in situ) PMID:14681479
- Lama3: (TS28, RNA in situ) PMID:8081888; (TS24, RNA in situ) PMID:8081888; 2 more
- Lama4: (TS28, knock-in reporter) PMID:24194600
- Lama5: (TS28, knock-in reporter) PMID:24194600
- Lamb3: (TS24, RNA in situ) PMID:8081888; (TS28, RT-PCR); 3 more
- Lamc2: (TS28, RNA in situ) PMID:8081888; (TS28, immunohistochemistry) PMID:8081888; 2 more
- Lamtor1: (TS28, knock-in reporter) PMID:24194600
- Lap3: (TS22, RNA in situ) PMID:14681479
- Laptm4a: (TS28, RT-PCR)
- Laptm5: (TS28, RT-PCR)
- Lats2: (TS28, RT-PCR)
- Lcat (lecithin cholesterol acyltransferase): (TS28, RT-PCR) PMID:15537664; (TS27, RT-PCR) PMID:15537664
- Ldb1: (TS23, RNA in situ) PMID:21267068
- Ldb3: (TS22, RNA in situ) PMID:14681479
- Ldha: (TS22, RNA in situ) PMID:14681479
- Ldlr: (TS28, RT-PCR) PMID:15265030; (TS23, RNA in situ) PMID:21267068
- Lef1: (TS28, knock-in reporter) PMID:24194600
- Lep: (TS28, RT-PCR)
- Lepr (leptin receptor): (TS28, knock-in reporter) PMID:24194600; (TS28, RT-PCR)
- Leprotl1: (TS28, knock-in reporter) PMID:24194600
- Lgals3bp: (TS28, RT-PCR)
- Lgi4: (TS28, knock-in reporter) PMID:24194600
- Lhx4: (TS22, RNA in situ) PMID:14681479
- Lhx6: (TS28, knock-in reporter) PMID:24194600
- Lig1: (TS22, RNA in situ) PMID:14681479
- Limk1: (TS28, RT-PCR)
- Lipg: (TS22, RNA in situ) PMID:14681479; (TS28, RNA in situ) PMID:10318835
- Lix1: (TS22, RNA in situ) PMID:14681479
- Llgl2: (TS28, knock-in reporter) PMID:24194600
- Lmbr1: (TS28, RT-PCR)
- Lmbr1l: (TS28, knock-in reporter); (TS28, RT-PCR)
- Lmnb1: (TS28, RT-PCR)
- Lmo1 (LIM domain only 1): (TS22, RNA in situ) PMID:14681479
- Lmo2: (TS22, RNA in situ) PMID:14681479
- Lpar1: (TS28, knock-in reporter) PMID:24194600; (TS28, RT-PCR)
- Lpar6: (TS28, knock-in reporter) PMID:24194600
- Lpcat1: (TS28, knock-in reporter) PMID:24194600
- Lpcat3: (TS22, RNA in situ) PMID:14681479
- Lpin3: (TS23, RNA in situ) PMID:21267068; (TS28, knock-in reporter) PMID:24194600
- Lpp: (TS28, knock-in reporter) PMID:24194600
- Lrp1: (TS28, knock-in reporter) PMID:24194600
- Lrp4: (TS26, RT-PCR) PMID:30352686
- Lrp5: (TS22, RNA in situ) PMID:14681479; (TS28, RT-PCR); 1 more
- Lrp6: (TS28, RT-PCR) PMID:15265030
- Lrrc49 (leucine rich repeat containing 49): (TS28, knock-in reporter) PMID:24194600
- Lrrc8a: (TS28, knock-in reporter) PMID:24194600
- Lrrcc1: (TS28, knock-in reporter) PMID:24194600
- Lrrk1: (TS28, knock-in reporter) PMID:24194600
- Lsr: (TS28, RT-PCR) PMID:15265030
- Lss: (TS22, RNA in situ) PMID:12466854; (TS22, RNA in situ) PMID:14681479
- Lta4h: (TS28, knock-in reporter) PMID:24194600
- Ltbr: (TS28, RT-PCR)
- Lum: (TS28, knock-in reporter) PMID:24194600
- Ly6d: (TS23, RNA in situ) PMID:21267068
- Ly6e (lymphocyte antigen 6 family member E): (TS21, immunohistochemistry) PMID:11784869; (TS22, RNA in situ) PMID:11784869; 2 more
- Lyn: (TS28, RT-PCR)
- Lynx1: (TS22, RNA in situ) PMID:14681479
- Lypla1: (TS28, knock-in reporter) PMID:24194600
- Lzts2: (TS22, RNA in situ) PMID:21949185
- M6pr: (TS25, RNA in situ) PMID:1319896
- Macf1: (TS22, RNA in situ) PMID:10601340
- Macir: (TS28, knock-in reporter) PMID:24194600
- Macrod2: (TS28, western) PMID:30227424; (TS28, RT-PCR) PMID:30619475
- Macroh2a1: (TS22, RNA in situ) PMID:14681479
- Maf1: (TS24, RNA in situ) PMID:15226823
- Mag: (TS28, RT-PCR)
- Mageh1: (TS22, RNA in situ) PMID:14681479
- Man1a2: (TS22, RNA in situ) PMID:14681479
- Man2a1 (mannosidase 2, alpha 1): (TS22, RNA in situ) PMID:14681479
- Man2b1: (TS22, RNA in situ) PMID:14681479
- Manba (mannosidase, beta A, lysosomal): (TS22, RNA in situ) PMID:14681479
- Maoa: (TS22, RNA in situ) PMID:14681479
- Map1lc3a: (TS23, RNA in situ) PMID:21267068
- Map2k1: (TS22, RNA in situ) PMID:14681479
- Map2k2: (TS22, RNA in situ) PMID:14681479
- Map2k3: (TS22, RNA in situ) PMID:14681479
- Map2k6 (mitogen-activated protein kinase kinase 6): (TS28, RT-PCR)
- Map3k1: (TS28, RT-PCR)
- Map3k14 (mitogen-activated protein kinase kinase kinase 14): (TS22, RNA in situ) PMID:14681479
- Map3k5 (mitogen-activated protein kinase kinase kinase 5): (TS22, RNA in situ) PMID:14681479
- Map3k7: (TS28, knock-in reporter) PMID:24194600
- Map3k8: (TS28, knock-in reporter) PMID:24194600
- Map4k2: (TS28, RT-PCR)
- Map4k3: (TS22, RNA in situ) PMID:14681479
- Map7: (TS28, northern) PMID:9745708; (TS28, western) PMID:9745708
- Mapk1: (TS28, RT-PCR); (TS22, RNA in situ) PMID:14681479
- Mapk13: (TS23, RNA in situ) PMID:21267068
- Mapk3: (TS22, RNA in situ) PMID:14681479; (TS28, RT-PCR)
- Mapk6: (TS28, northern) PMID:10657254
- Mapk8ip2: (TS22, RNA in situ) PMID:14681479
- Mapkapk2: (TS28, knock-in reporter); (TS28, knock-in reporter) PMID:24194600; 1 more
- Mapkapk3: (TS23, RNA in situ) PMID:21267068
- Mapkbp1: (TS28, knock-in reporter) PMID:24194600
- Mapre1: (TS28, RT-PCR)
- Marcksl1: (TS22, RNA in situ) PMID:14681479
- Mars1: (TS22, RNA in situ) PMID:14681479
- Mars2 (methionine-tRNA synthetase 2 (mitochondrial)): (TS28, knock-in reporter) PMID:24194600
- Marveld2: (TS28, knock-in reporter) PMID:24194600
- Mast3: (TS28, knock-in reporter) PMID:24194600
- Mat2a: (TS28, knock-in reporter) PMID:24194600
- Matcap2: (TS28, knock-in reporter) PMID:24194600
- Mbd6: (TS28, knock-in reporter) PMID:24194600
- Mboat2: (TS22, RNA in situ) PMID:14681479
- Mboat7: (TS28, knock-in reporter) PMID:24194600
- Mbp: (TS28, RT-PCR) PMID:17431699
- Mc2r: (TS25, RT-PCR) PMID:17170082; (TS25, RT-PCR) PMID:16920405; 8 more
- Mccc1: (TS22, RNA in situ) PMID:14681479
- Mcl1: (TS28, RT-PCR)
- Mcm10: (TS28, RT-PCR) PMID:21693137
- Mcm3ap: (TS22, RNA in situ) PMID:12466854
- Mcm5: (TS22, RNA in situ) PMID:14681479
- Mcm7: (TS22, RNA in situ) PMID:14681479; (TS28, RT-PCR)
- Mcrip2: (TS23, RNA in situ) PMID:21267068
- Mcrs1: (TS28, knock-in reporter) PMID:24194600
- Mdh1: (TS22, RNA in situ) PMID:14681479
- Mdh2: (TS22, RNA in situ) PMID:17626619; (TS22, RNA in situ) PMID:14681479
- Mdk: (TS22, immunohistochemistry) PMID:7867507
- Mdm2: (TS28, RT-PCR)
- Mdp1: (TS28, knock-in reporter) PMID:24194600
- Me1: (TS25, RT-PCR) PMID:22154759; (TS22, RNA in situ) PMID:14681479; 3 more
- Me3: (TS22, RNA in situ) PMID:14681479
- Mea1: (TS28, RT-PCR)
- Mecom: (TS22, RNA in situ) PMID:14681479
- Med1: (TS28, northern) PMID:12093747
- Med11: (TS28, knock-in reporter) PMID:24194600
- Med13: (TS28, northern) PMID:12093747
- Med24 (mediator complex subunit 24): (TS28, northern) PMID:12093747
- Med28: (TS28, knock-in reporter) PMID:24194600
- Mef2c: (TS22, RNA in situ) PMID:14681479
- Meg3: (TS28, northern) PMID:10950864
- Meis2: (TS22, RNA in situ) PMID:14681479
- Melk: (TS22, RNA in situ) PMID:14681479
- Meltf: (TS28, RT-PCR) PMID:15716025
- Memo1: (TS22, RNA in situ) PMID:14681479; (TS22, RNA in situ) PMID:12466854
- Men1: (TS28, RNA in situ) PMID:9824159
- Mepce: (TS28, knock-in reporter) PMID:24194600
- Mettl16: (TS28, knock-in reporter) PMID:24194600
- Mettl22: (TS28, knock-in reporter) PMID:24194600
- Mettl25: (TS23, RNA in situ) PMID:21267068
- Mettl28: (TS28, knock-in reporter) PMID:24194600
- Mfsd8: (TS28, knock-in reporter) PMID:24194600
- Mgarp: (TS23, RNA in situ) PMID:21267068
- Mgat4b: (TS22, RNA in situ) PMID:14681479
- Mgp: (TS22, RNA in situ) PMID:14681479
- Mgst1: (TS23, RNA in situ) PMID:21267068; (TS22, RNA in situ) PMID:14681479
- Micos13 (mitochondrial contact site and cristae organizing system subunit 13): (TS28, knock-in reporter) PMID:24194600
- Mid1ip1: (TS28, knock-in reporter) PMID:24194600
- Mid2: (TS22, RNA in situ) PMID:14681479
- Mif: (TS22, RNA in situ) PMID:14681479
- Mif4gd: (TS28, knock-in reporter) PMID:24194600
- Milr1 (mast cell immunoglobulin like receptor 1): (TS28, knock-in reporter) PMID:24194600
- Mims2: (TS28, knock-in reporter) PMID:24194600
- Mir370: (TS23, RNA in situ) PMID:23399934; (TS23, RT-PCR) PMID:23399934
- Mirg: (TS23, RNA in situ) PMID:22033866
- Mitf: (TS28, RT-PCR)
- Mki67: (TS22, RNA in situ) PMID:14681479
- Mlh1: (TS28, knock-in reporter) PMID:24194600
- Mllt3: (TS23, RNA in situ) PMID:21267068
- Mlx: (TS28, knock-in reporter) PMID:24194600
- Mlycd: (TS22, RNA in situ) PMID:14681479
- Mme: (TS28, RT-PCR)
- Mmgt2: (TS28, knock-in reporter) PMID:24194600
- Mmp15: (TS22, RNA in situ) PMID:14681479
- Mmp16: (TS28, RT-PCR); (TS28, knock-in reporter) PMID:24194600
- Mmp17: (TS28, knock-in reporter); (TS28, RT-PCR)
- Mmrn1: (TS28, RT-PCR) PMID:14996434
- Mmrn2: (TS28, RT-PCR) PMID:14996434
- Mnat1: (TS28, RT-PCR)
- Mns1: (TS28, RT-PCR)
- Mob2: (TS28, knock-in reporter) PMID:24194600
- Mogs (mannosyl-oligosaccharide glucosidase): (TS28, knock-in reporter) PMID:24194600
- Morc3: (TS22, RNA in situ) PMID:12466854
- Moxd1: (TS28, knock-in reporter) PMID:24194600
- Mpc1: (TS23, RNA in situ) PMID:21267068
- Mpzl1: (TS28, knock-in reporter) PMID:24194600
- Mrap: (TS23, RNA in situ) PMID:21267068
- Mrm3: (TS28, knock-in reporter) PMID:24194600
- Mrpl18: (TS28, knock-in reporter) PMID:24194600
- Mrpl22 (mitochondrial ribosomal protein L22): (TS28, knock-in reporter) PMID:24194600
- Mrpl33: (TS28, knock-in reporter) PMID:24194600
- Mrpl47: (TS28, knock-in reporter) PMID:24194600
- Mrpl51: (TS28, knock-in reporter) PMID:24194600
- Mrpl58: (TS28, knock-in reporter) PMID:24194600
- Mrps18c: (TS28, knock-in reporter) PMID:24194600
- Mrps25: (TS28, knock-in reporter) PMID:24194600
- Mrps27: (TS23, RNA in situ) PMID:21267068
- Ms4a1: (TS28, RT-PCR)
- Msmo1 (methylsterol monoxygenase 1): (TS23, RNA in situ) PMID:21267068; (TS22, RNA in situ) PMID:14681479
- Msn: (TS28, knock-in reporter) PMID:24194600
- Mst1r: (TS28, northern) PMID:8545120; (TS22, RNA in situ) PMID:8545120
- Msto1: (TS22, RNA in situ) PMID:14681479
- Msx2: (TS23, RNA in situ) PMID:21267068
- mt-Nd3 (NADH dehydrogenase 3, mitochondrial): (TS28, RT-PCR)
- Mtcl3 (MTCL family member 3): (TS22, RNA in situ) PMID:14681479
- Mtcp1: (TS28, RT-PCR)
- Mtf1: (TS28, knock-in reporter) PMID:24194600
- Mthfd1: (TS28, knock-in reporter) PMID:24194600
- Mthfd2: (TS28, knock-in reporter) PMID:24194600; (TS22, RNA in situ) PMID:14681479
- Mtmr1: (TS28, RT-PCR); (TS22, RNA in situ) PMID:14681479
- Mtmr2 (myotubularin related protein 2): (TS28, RT-PCR); (TS28, knock-in reporter); 1 more
- Mtmr3: (TS28, knock-in reporter) PMID:24194600
- Mtmr6: (TS22, RNA in situ) PMID:14681479
- Mtnr1a: (TS28, RT-PCR)
- Mtpn (myotrophin): (TS22, RNA in situ) PMID:14681479
- Mupc: (TS22, RNA in situ) PMID:14681479
- Mvk (mevalonate kinase): (TS22, RNA in situ) PMID:14681479
- Mxi1: (TS23, RNA in situ) PMID:21267068; (TS22, RNA in situ) PMID:14681479
- Mybl1: (TS23, RNA in situ) PMID:21267068
- Mycn (Mycn proto-oncogene, bHLH transcription factor): (TS21, knock-in reporter) PMID:24397388; (TS21, immunohistochemistry) PMID:7887448
- Myg1: (TS28, RT-PCR) PMID:19014353
- Myh11: (TS28, RT-PCR)
- Myl4: (TS28, RT-PCR)
- Myl6: (TS28, RT-PCR)
- Mylip: (TS28, knock-in reporter) PMID:24194600
- Myo7a: (TS23, immunohistochemistry) PMID:9278160; (TS23, RNA in situ) PMID:9278160; 10 more
- Myorg: (TS28, knock-in reporter) PMID:24194600
- Naip1: (TS28, RT-PCR)
- Nampt: (TS28, knock-in reporter) PMID:24194600; (TS22, RNA in situ) PMID:14681479
- Nat1: (TS28, knock-in reporter) PMID:24194600
- Nat2: (TS28, western) PMID:17896208
- Naxe: (TS28, knock-in reporter) PMID:24194600
- Nbea: (TS28, RT-PCR) PMID:15071111
- Nbr1: (TS28, knock-in reporter) PMID:24194600
- Ncald: (TS28, knock-in reporter) PMID:24194600
- Ncam2: (TS22, RNA in situ) PMID:14681479
- Ncbp3: (TS28, knock-in reporter) PMID:24194600
- Ncoa1: (TS28, knock-in reporter) PMID:24194600
- Ncoa5: (TS28, knock-in reporter) PMID:24194600
- Ncoa7: (TS28, knock-in reporter) PMID:24194600
- Ndn: (TS22, RNA in situ) PMID:14681479
- Ndrg1: (TS28, knock-in reporter) PMID:24194600
- Ndrg2: (TS22, RNA in situ) PMID:14681479
- Ndrg4: (TS28, knock-in reporter) PMID:24194600
- Ndufa10: (TS22, RNA in situ) PMID:14681479
- Ndufa6: (TS22, RNA in situ) PMID:14681479
- Ndufb10: (TS22, RNA in situ) PMID:14681479
- Ndufb3: (TS22, RNA in situ) PMID:14681479
- Ndufb6: (TS22, RNA in situ) PMID:14681479
- Ndufb9: (TS22, RNA in situ) PMID:14681479
- Ndufs1: (TS22, RNA in situ) PMID:14681479
- Ndufs2: (TS22, RNA in situ) PMID:14681479
- Ndufv1: (TS28, knock-in reporter) PMID:24194600
- Ndufv3 (NADH:ubiquinone oxidoreductase core subunit V3): (TS22, RNA in situ) PMID:12466854
- Neat1: (TS28, RNA in situ) PMID:21444682
- Nedd4: (TS28, knock-in reporter) PMID:24194600
- Nedd8: (TS28, western) PMID:15183309
- Nefh: (TS28, RT-PCR)
- Nefl: (TS22, RNA in situ) PMID:15733675; (TS23, RNA in situ) PMID:21267068; 1 more
- Negr1: (TS22, RNA in situ) PMID:14681479; (TS28, knock-in reporter) PMID:24194600
- Nek6: (TS22, RNA in situ) PMID:14681479
- Nek7: (TS28, knock-in reporter) PMID:24194600
- Nemf: (TS28, knock-in reporter) PMID:24194600
- Neo1: (TS22, RNA in situ) PMID:14681479; (TS22, immunohistochemistry) PMID:16552762
- Nf1: (TS28, RT-PCR)
- Nfat5: (TS28, knock-in reporter) PMID:24194600; (TS23, RNA in situ) PMID:21267068
- Nfatc3: (TS28, RT-PCR) PMID:15537664; (TS27, RT-PCR) PMID:15537664
- Nfatc4: (TS23, RNA in situ) PMID:21267068
- Nfe2l2: (TS22, RNA in situ) PMID:14681479
- Nfia (nuclear factor I/A): (TS22, RNA in situ) PMID:14681479
- Nfil3: (TS28, knock-in reporter) PMID:24194600
- Nfkb1: (TS22, RNA in situ) PMID:14681479
- Nfs1: (TS22, RNA in situ) PMID:14681479
- Nfya: (TS28, western) PMID:8157699
- Ngf: (TS28, RT-PCR)
- Ngfr: (TS22, RNA in situ) PMID:14681479
- Nid1: (TS28, RT-PCR)
- Nid2: (TS22, RNA in situ) PMID:12243745
- Nin: (TS28, knock-in reporter) PMID:24194600
- Nisch: (TS28, knock-in reporter) PMID:24194600
- Nkd1: (TS23, RNA in situ) PMID:21267068
- Nmb: (TS28, knock-in reporter) PMID:24194600
- Nme1: (TS22, knock-in reporter) PMID:12848338
- Nme2: (TS22, RNA in situ) PMID:14681479
- Nme6: (TS28, knock-in reporter) PMID:24194600
- Nmral1: (TS28, knock-in reporter) PMID:24194600
- Nnat: (TS28, northern) PMID:7556909
- Nnt: (TS22, RNA in situ) PMID:14681479
- Nol3: (TS28, RT-PCR) PMID:15537664; (TS27, RT-PCR) PMID:15537664
- Nol4l: (TS28, knock-in reporter) PMID:24194600
- Nop10: (TS28, knock-in reporter) PMID:24194600
- Nos1: (TS28, RT-PCR)
- Nos2: (TS28, RT-PCR)
- Nos3: (TS28, RT-PCR)
- Notch1: (TS28, knock-in reporter) PMID:24194600; (TS28, RT-PCR)
- Notch2: (TS28, RT-PCR)
- Notch3: (TS22, RNA in situ) PMID:14681479; (TS28, RT-PCR)
- Notch4: (TS28, RT-PCR)
- Npepps: (TS22, RNA in situ) PMID:14681479
- Npm3: (TS28, knock-in reporter) PMID:24194600
- Npr1: (TS23, RNA in situ) PMID:21267068; (TS22, RNA in situ) PMID:14681479
- Nptn: (TS28, knock-in reporter) PMID:24194600
- Npy (neuropeptide Y): (TS26, immunohistochemistry) PMID:10357937
- Nr0b1: (TS28, RT-PCR) PMID:8756567; (TS22, RNA in situ) PMID:14681479
- Nr1d1 (nuclear receptor subfamily 1, group D, member 1): (TS28, knock-in reporter) PMID:24194600
- Nr1d2: (TS22, RNA in situ) PMID:14681479
- Nr2c2: (TS28, knock-in reporter) PMID:24194600; (TS28, RT-PCR)
- Nr2f1 (nuclear receptor subfamily 2, group F, member 1): (TS28, knock-in reporter) PMID:24194600; (TS22, RNA in situ) PMID:7708064
- Nr2f2: (TS22, RNA in situ) PMID:7947324; (TS22, RNA in situ) PMID:7708064; 1 more
- Nr3c1: (TS28, RT-PCR) PMID:17431699; (TS28, RT-PCR) PMID:21050473; 1 more
- Nr4a1: (TS23, RNA in situ) PMID:21267068
- Nr4a2: (TS28, RT-PCR) PMID:32099945
- Nr5a1: (TS25, RT-PCR) PMID:16920405; (TS25, immunohistochemistry) PMID:22529212; 13 more
- Nr5a2: (TS23, RNA in situ) PMID:21267068
- Nr6a1: (TS28, RT-PCR) PMID:23518926
- Nras: (TS28, RT-PCR) PMID:28117393; (TS28, knock-in reporter) PMID:24194600
- Nrbp2: (TS28, knock-in reporter) PMID:24194600
- Nrcam: (TS22, RNA in situ) PMID:14681479
- Nrg1: (TS22, RNA in situ) PMID:8095334
- Nrip1: (TS22, RNA in situ) PMID:14681479
